Set: Congenital myasthenic syndrome with episodic apnea
Species: Homo sapiens
Database: Enrichr library Rare Diseases AutoRIF Gene Lists
Set type: genes associated with a disease
Resource: https://amp.pharm.mssm.edu/geneshot/

Genes (14):
- PDHA1 (pyruvate dehydrogenase E1 subunit alpha 1)
- SURF1 (SURF1 cytochrome c oxidase assembly factor)
- NUCLEOLIN (nucleolin multifunctional protein)
- MYO9A (myosin IXA)
- MUSK (muscle associated receptor tyrosine kinase)
- RAPSN (receptor associated protein of the synapse)
- NDUFV1 (NADH:ubiquinone oxidoreductase core subunit V1)
- SUCLG1 (succinate-CoA ligase GDP/ADP-forming subunit alpha)
- COLQ (collagen like tail subunit of asymmetric acetylcholinesterase)
- SLC5A7 (solute carrier family 5 member 7)
- CHRNE (cholinergic receptor nicotinic epsilon subunit)
- CHAT (choline O-acetyltransferase)
- HP (haptoglobin)
- SUCLA2 (succinate-CoA ligase ADP-forming subunit beta)
